A2780 OVARY
Homo sapiens, Enrichr library Cancer Cell Line Encyclopedia

Set type: genes highly expressed in a cancer cell line relative to other lines
Resource: https://portals.broadinstitute.org/ccle/home

Genes (185):
CCDC178 HOXC9 CPED1 NRK KLF14 UTS2B TNMD CUBN MBL2 NR6A1 PTH2 ZSWIM2 PYGM GPM6A HBQ1 D21S2088E LOC285547 LOC100505727 RBPMS2 WIF1 USH2A MAB21L2 IL26 NRXN1 DNM3
GRIA4 TBX2 CLDN8 SKIDA1 PIP5K1A DACT3 FIBIN GRIN3A CACNA2D1 EPHA7 GABRB1 ELFN1 ZPLD1 PALM3 DMD MAB21L1 LMO1 SHOX2 DLX2 SLF2 SIX4 RCOR2 FGFBP3 BRWD3 RPA4
GREB1L FGF10 GPRIN3 TMEM121 SLC17A6 SLC8A1 CCND2 BCAS3 PCDH10 RGS1 DMC1 XIRP2 SLC5A12 GLT8D2 IFNG FZD8 TEX15 POU1F1 FGF20 KERA NTS FAM110D USP51 BDP1 ZNF398
ZNF718 LOC84989 CFHR2 BCORL1 NR2F1 SLC30A8 DLX6 FGF11 RSU1 GRIK1 RASL10A EPHA3 OR5AK4P SHISA3 PWWP3B B3GALT1 LOC285419 ALX1 CDH10 FAM171B EPOR KANK4 LIN28A SALL4 STX18
SH3BGR PRTG CA14 PABPC4L BOC SCN9A KRT222 LOC645722 SOSTDC1 VMO1 NAALAD2 CARTPT HGF CPA2 SLIT2-IT1 POC1B DIXDC1 MIR1915HG ENO3 PAX2 POSTN MIR7-3HG CXXC4 SLC7A3 ZIC1
ANO3 CCR1 CBLN2 PRKG1 ZIC4 CCDC8 ZSCAN10 RTN2 ARMC9 CBX8 LHX8 PCM1 OLFML1 ZFP64 GCG RSPH9 LOC100507568 GNG8 ACTN3 PCDH19 BATF2 CLDN17 DNM3OS ARX LRFN5
LOC100507106 IL1RAPL2 APC2 MMP10 ASXL3 CER1 MEIOB HACE1 ONECUT1 MDGA2 WDR75 ARHGAP28 OLFM3 HTR2B LRRTM4 TRPC4 MEOX2 RTBDN SERPING1 DLX5 HTR1F UNC13A MMP3 HOXC8 TLX3
DLX1 BCL9 SCN7A NOX4 ESRRG CALCRL NDNF ELOVL3 PI15 ZC3HAV1L
